Organism: Homo sapiens
Source: miEAA, miRTarBase mature

microRNAs (66):
- hsa-let-7c-3p
- hsa-miR-1-3p
- hsa-miR-139-5p
- hsa-miR-142-5p
- hsa-miR-25-3p
- hsa-miR-299-5p
- hsa-miR-29b-1-5p
- hsa-miR-30a-5p
- hsa-miR-30b-5p
- hsa-miR-30c-5p
- hsa-miR-30d-5p
- hsa-miR-30e-5p
- hsa-miR-3119
- hsa-miR-3126-5p
- hsa-miR-3145-5p
- hsa-miR-3188
- hsa-miR-32-5p
- hsa-miR-3202
- hsa-miR-340-5p
- hsa-miR-363-3p
- hsa-miR-3663-5p
- hsa-miR-367-3p
- hsa-miR-369-3p
- hsa-miR-378a-5p
- hsa-miR-3927-3p
- hsa-miR-3942-5p
- hsa-miR-4422
- hsa-miR-4432
- hsa-miR-4510
- hsa-miR-4527
- hsa-miR-4533
- hsa-miR-4684-3p
- hsa-miR-4703-5p
- hsa-miR-4747-5p
- hsa-miR-4793-5p
- hsa-miR-495-3p
- hsa-miR-5087
- hsa-miR-5196-3p
- hsa-miR-5196-5p
- hsa-miR-548g-3p
- hsa-miR-5590-3p
- hsa-miR-5688
- hsa-miR-5695
- hsa-miR-580-5p
- hsa-miR-6077
- hsa-miR-6079
- hsa-miR-6127
- hsa-miR-6129
- hsa-miR-6130
- hsa-miR-6133
- hsa-miR-6503-5p
- hsa-miR-6753-3p
- hsa-miR-6831-5p
- hsa-miR-6834-5p
- hsa-miR-6835-3p
- hsa-miR-6838-3p
- hsa-miR-6875-5p
- hsa-miR-7-1-3p
- hsa-miR-7-2-3p
- hsa-miR-7-5p
- hsa-miR-7107-3p
- hsa-miR-876-3p
- hsa-miR-92a-3p
- hsa-miR-92b-3p
- hsa-miR-95-5p
- hsa-miR-9500

microRNA set: ACTC1
